# Notch3 (notch 3)

Organism: Mus musculus
Source: TFLink, small-scale evidence

Targets (4):
- Foxp3 (forkhead box P3): inferred by curator [TRRUST]; PMID 21508258, 29087512
- Hes5 (hes family bHLH transcription factor 5): inferred by curator [TRRUST]; PMID 29087512, 16365048
- Nrarp (Notch-regulated ankyrin repeat protein): inferred by curator [TRRUST]; PMID 29087512, 20960513
- Ptcra (pre T cell antigen receptor alpha): inferred by curator [TRRUST]; PMID 17332745, 29087512
